GO Biological Process Annotations
Organism: Homo sapiens
Source: Harmonizome
curated annotations of genes with biological processes

KCNA5 (membrane repolarization during bundle of his cell action potential; The process in which ions are transported across a membrane such that the bundle of His cardiac muscle cell membrane potential changes in the direction from the positive membrane potential at the peak of the action potential towards the negative resting potential. (Gene Ontology, GO_0086050))
SLC25A6, TGFB1 (modulation by virus of host immune response; The process in which a virus effects a change in the host immune response. (Gene Ontology, GO_0075528))
SIRT1 (negative regulation of histone h3-k14 acetylation; Any process that stops, prevents, or reduces the frequency, rate or extent of the addition of an acetyl group to histone H3 at position 14 of the histone. (Gene Ontology, GO_0071441))
FAM89B, PBLD (negative regulation of smad protein import into nucleus; Any process that decreases the rate, frequency or extent of SMAD protein import into the nucleus, i.e. the directed movement of a SMAD proteins from the cytoplasm into the nucleus. Pathway-restricted SMAD proteins and common-partner SMAD proteins are involved in the transforming growth factor beta receptor signaling pathways. (Gene Ontology, GO_0060392))
ZP3 (positive regulation of antral ovarian follicle growth; Any process that activates or increases the frequency, rate or extent of antral ovarian follicle growth. (Gene Ontology, GO_2000388))
NOL3 (response to injury involved in regulation of muscle adaptation; Any process that results in a change in state or activity of a cell or an organism (in terms of movement, secretion, enzyme production, gene expression, etc.) as a result of a injury. This process occurs as part of the regulation of muscle adaptation. (Gene Ontology, GO_0014876))
AGXT, AGXT2, DAO, GPT, GPT2 (pyruvate family amino acid catabolic process; The chemical reactions and pathways resulting in the breakdown of any amino acid that requires pyruvate for its synthesis, e.g. alanine. (Gene Ontology, GO_0009080))
CHMP4A, CHMP4B, PINK1, SCFD1 (negative regulation of autophagic vacuole assembly; Any process that stops, prevents or reduces the frequency, rate or extent of autophagic vacuole assembly. (Gene Ontology, GO_1902902))
BMP4, OSR1 (anterior/posterior pattern specification involved in kidney development; The developmental process that results in the creation of defined areas or spaces within the kidney along the anterior/posterior axis to which cells respond and eventually are instructed to differentiate. (Gene Ontology, GO_0072098))
PARK7 (regulation of trail receptor biosynthetic process; Any process that modulates the frequency, rate or extent of the chemical reactions and pathways resulting in the formation of the TRAIL (TNF-related apoptosis inducing ligand) receptor. (Gene Ontology, GO_0045560))
IL12B, IL18, IL23A (positive regulation of nk t cell proliferation; Any process that activates or increases the frequency, rate or extent of natural killer T cell proliferation. (Gene Ontology, GO_0051142))
ABCG5, ABCG8 (negative regulation of intestinal cholesterol absorption; Any process that stops, prevents, or reduces the frequency, rate or extent of uptake of cholesterol into the blood by absorption from the intestine. (Gene Ontology, GO_0045796))
RYR2 (positive regulation of calcium-transporting atpase activity; Any process that activates or increases the frequency, rate or extent of calcium-transporting ATPase activity. (Gene Ontology, GO_1901896))
F2RL1, GAS6, GJA1, PDGFB (positive regulation of glomerular filtration; Any process that activates or increases the frequency, rate or extent of glomerular filtration. Glomerular filtration is the processs whereby blood is filtered by the glomerulus into the renal tubule. (Gene Ontology, GO_0003104))
PIK3C2A, SLC30A1 (negative regulation of zinc ion transmembrane transport; Any process that stops, prevents, or reduces the frequency, rate or extent of the directed movement of zinc ions (Zn2+) from one side of a membrane to the other. (Gene Ontology, GO_0071583))
WNT3A (negative regulation of cardiac cell fate specification; Any process that stops, prevents, or reduces the frequency, rate or extent of cardiac cell fate specification. (Gene Ontology, GO_2000044))
TLR8 (toll-like receptor 8 signaling pathway; Any series of molecular signals generated as a consequence of binding to toll-like receptor 8. (Gene Ontology, GO_0034158))
EPHA4 (regulation of rho guanyl-nucleotide exchange factor activity; Any process that modulates the frequency, rate or extent of Rho guanyl-nucleotide exchange factor activity. (Gene Ontology, GO_2001106))
IL18 (granulocyte macrophage colony-stimulating factor biosynthetic process; The chemical reactions and pathways resulting in the formation of granulocyte macrophage colony-stimulating factor, cytokines that act in hemopoiesis by controlling the production, differentiation, and function of two related white cell populations, granulocytes and monocytes-macrophages. (Gene Ontology, GO_0042253))
CDC45 (pre-replicative complex assembly involved in nuclear cell cycle dna replication; The aggregation, arrangement and bonding together of a set of components to form the nuclear pre-replicative complex, a protein-DNA complex that forms at the eukaryotic DNA replication origin and is required for replication initiation. (Gene Ontology, GO_0006267))
HTR2A, HTR2C (phospholipase c-activating serotonin receptor signaling pathway; The series of molecular signals generated as a consequence of a serotonin receptor binding to its physiological ligand, where the pathway proceeds with activation of phospholipase C (PLC) and a subsequent release of inositol trisphosphate (IP3) and diacylglycerol (DAG). (Gene Ontology, GO_0007208))
SNX4, VAMP7, VAMP8 (positive regulation of histamine secretion by mast cell; Any process that activates or increases the frequency, rate or extent of histamine secretion by mast cell. (Gene Ontology, GO_1903595))
ATP1B1, ATP1B2, ATP1B3 (positive regulation of potassium ion import; Any process that activates or increases the frequency, rate or extent of potassium ion import. (Gene Ontology, GO_1903288))
ATXN1L, N4BP2L2, PDCD2 (positive regulation of hematopoietic stem cell proliferation; Any process that activates or increases the frequency, rate or extent of hematopoietic stem cell proliferation. (Gene Ontology, GO_1902035))
FZD7 (negative regulation of ectodermal cell fate specification; Any process that restricts, stops or prevents a cell from specifying into an ectoderm cell. (Gene Ontology, GO_0042666))
HLA-E, XCL1 (positive regulation of cd8-positive, alpha-beta t cell proliferation; Any process that activates or increases the frequency, rate or extent of CD8-positive, alpha-beta T cell proliferation. (Gene Ontology, GO_2000566))
ACD, DCLRE1B, TERF2, TERF2IP (protection from non-homologous end joining at telomere; A process that prevents non-homologous end joining at telomere, thereby ensuring that telomeres do not fuse. (Gene Ontology, GO_0031848))
SNCA, ZNF205 (positive regulation of hydrogen peroxide metabolic process; Any process that increases the frequency, rate or extent of the chemical reactions and pathways involving hydrogen peroxide. (Gene Ontology, GO_0010726))
WNT5A (planar cell polarity pathway involved in outflow tract morphogenesis; The series of molecular signals initiated by binding of a Wnt protein to a receptor on the surface of the target cell where activated receptors signal via downstream effectors including C-Jun N-terminal kinase (JNK) to modulate cytoskeletal elements and control cell polarity that contributes to the shaping of the outflow tract. (Gene Ontology, GO_0061347))
IL4 (t-helper 2 cell cytokine production; Any process that contributes to cytokine production by a T-helper 2 cell. (Gene Ontology, GO_0035745))
